Gene set: MKK7
Species: Homo sapiens
Database: Harmonizome dataset Kinase Library Tyrosine Kinome Atlas
Set type: kinase
Association: substrate-kinase associations from high-thorughput and low-thoroughput phosphoproteomics data
Measurement: protein expression by mass spectrometry

Genes (100):
- CKMT1B (creatine kinase, mitochondrial 1B)
- ECT2L (epithelial cell transforming 2 like)
- RIPOR3 (RIPOR family member 3)
- BCS1L (BCS1 ubiquinol-cytochrome c reductase complex chaperone)
- SOCS6 (suppressor of cytokine signaling 6)
- INPP4B (inositol polyphosphate-4-phosphatase type II B)
- NKX3-1 (NK3 homeobox 1)
- FXN (frataxin)
- PRKAB1 (protein kinase AMP-activated non-catalytic subunit beta 1)
- COX6C (cytochrome c oxidase subunit 6C)
- USP5 (ubiquitin specific peptidase 5)
- ATP5PD (ATP synthase peripheral stalk subunit d)
- CWF19L2 (CWF19 like cell cycle control factor 2)
- RNASEH2A (ribonuclease H2 subunit A)
- RBM3 (RNA binding motif protein 3)
- RP2 (RP2 activator of ARL3 GTPase)
- PPP1R8 (protein phosphatase 1 regulatory subunit 8)
- MYL12B (myosin light chain 12B)
- MORC4 (MORC family CW-type zinc finger 4)
- RGS10 (regulator of G protein signaling 10)
- CLASP2 (cytoplasmic linker associated protein 2)
- SELENOW (selenoprotein W)
- DBNDD1 (dysbindin domain containing 1)
- MND1 (meiotic nuclear divisions 1)
- EARS2 (glutamyl-tRNA synthetase 2, mitochondrial)
- ADAM15 (ADAM metallopeptidase domain 15)
- UNG (uracil DNA glycosylase)
- BAG4 (BAG cochaperone 4)
- UACA (uveal autoantigen with coiled-coil domains and ankyrin repeats)
- PSMB8 (proteasome 20S subunit beta 8)
- RFFL (ring finger and FYVE like domain containing E3 ubiquitin protein ligase)
- UBE2E1 (ubiquitin conjugating enzyme E2 E1)
- UBE2E3 (ubiquitin conjugating enzyme E2 E3)
- UBE2E2 (ubiquitin conjugating enzyme E2 E2)
- FKBP10 (FKBP prolyl isomerase 10)
- RO60 (Ro60, Y RNA binding protein)
- SNAP23 (synaptosome associated protein 23)
- NAXE (NAD(P)HX epimerase)
- PKN1 (protein kinase N1)
- RGPD4 (RANBP2 like and GRIP domain containing 4)
- RANBP2 (RAN binding protein 2)
- RGPD3 (RANBP2 like and GRIP domain containing 3)
- RGPD1 (RANBP2 like and GRIP domain containing 1)
- RNPS1 (RNA binding protein with serine rich domain 1)
- IKZF2 (IKAROS family zinc finger 2)
- KIF1B (kinesin family member 1B)
- CSNK1A1L (casein kinase 1 alpha 1 like)
- CSNK1A1 (casein kinase 1 alpha 1)
- GSTK1 (glutathione S-transferase kappa 1)
- DCTN4 (dynactin subunit 4)
- SH3GL1 (SH3 domain containing GRB2 like 1, endophilin A2)
- PPP1CA (protein phosphatase 1 catalytic subunit alpha)
- RPS29 (ribosomal protein S29)
- NDUFB10 (NADH:ubiquinone oxidoreductase subunit B10)
- AKR1C3 (aldo-keto reductase family 1 member C3)
- CD300LB (CD300 molecule like family member b)
- SRSF3 (serine and arginine rich splicing factor 3)
- SDHA (succinate dehydrogenase complex flavoprotein subunit A)
- IL10RA (interleukin 10 receptor subunit alpha)
- LGALS1 (galectin 1)
- LHX3 (LIM homeobox 3)
- STAT1 (signal transducer and activator of transcription 1)
- SRSF9 (serine and arginine rich splicing factor 9)
- FUS (FUS DNA/RNA binding protein)
- SLC12A5 (solute carrier family 12 member 5)
- TENM3 (teneurin transmembrane protein 3)
- CTNNAL1 (catenin alpha like 1)
- HK2 (hexokinase 2)
- HNRNPL (heterogeneous nuclear ribonucleoprotein L)
- PIN1 (peptidylprolyl cis/trans isomerase, NIMA-interacting 1)
- PRNP (prion protein (Kanno blood group))
- CSRP1 (cysteine and glycine rich protein 1)
- RCC2 (regulator of chromosome condensation 2)
- KCNA2 (potassium voltage-gated channel subfamily A member 2)
- KANK2 (KN motif and ankyrin repeat domains 2)
- SLC35E1 (solute carrier family 35 member E1)
- ACTR2 (actin related protein 2)
- MCF2 (MCF.2 cell line derived transforming sequence)
- RPS6KA6 (ribosomal protein S6 kinase A6)
- PPP1R14B (protein phosphatase 1 regulatory inhibitor subunit 14B)
- S100A11 (S100 calcium binding protein A11)
- STRBP (spermatid perinuclear RNA binding protein)
- MAGED2 (MAGE family member D2)
- MXRA5 (matrix remodeling associated 5)
- TRAFD1 (TRAF-type zinc finger domain containing 1)
- PDLIM7 (PDZ and LIM domain 7)
- TBL3 (transducin beta like 3)
- ZNF579 (zinc finger protein 579)
- SPRED1 (sprouty related EVH1 domain containing 1)
- ADGRE5 (adhesion G protein-coupled receptor E5)
- CDC42EP4 (CDC42 effector protein 4)
- ICA1 (islet cell autoantigen 1)
- MLYCD (malonyl-CoA decarboxylase)
- EIF2S2 (eukaryotic translation initiation factor 2 subunit beta)
- KMT5A (lysine methyltransferase 5A)
- MTHFS (methenyltetrahydrofolate synthetase)
- ST20-MTHFS (ST20-MTHFS readthrough)
- IGF2BP2 (insulin like growth factor 2 mRNA binding protein 2)
- ROR1 (ROR family WNT receptor 1)
- ITGB2 (integrin subunit beta 2)
